Organism: Homo sapiens
Source: Human Phenotype Ontology gene annotations

Genes with this phenotype in their diseases (5):
- MC2R (melanocortin 2 receptor): Familial glucocorticoid deficiency (ORPHA:361, very frequent)
- MRAP (melanocortin 2 receptor accessory protein): Familial glucocorticoid deficiency (ORPHA:361, very frequent)
- NNT (nicotinamide nucleotide transhydrogenase): Familial glucocorticoid deficiency (ORPHA:361, very frequent)
- STAR (steroidogenic acute regulatory protein): Familial glucocorticoid deficiency (ORPHA:361, very frequent)
- TXNRD2 (thioredoxin reductase 2): Familial glucocorticoid deficiency (ORPHA:361, very frequent)

Phenotype: Impaired cortisol response to insulin stimulation test
Failure of cortisol levels to respond adequately (by increasing) to the insulin tolerance test (ITT).
Identifier: HP:0031076
Parent terms: is a Abnormal response to insulin tolerance test
